TG(20:2n6/20:4(8Z,11Z,14Z,17Z)/18:4(6Z,9Z,12Z,15Z))
Homo sapiens, Harmonizome dataset HMDB Metabolites of Enzymes

Link: http://www.hmdb.ca/metabolites/HMDB53596
Set type: metabolite
Association: protein-metabolite associations by manual literature curation
Measurement: association by literature curation

Genes (34):
CPT1A MOGAT1 LIPF LPL PNPLA3 APOA1 APOC3 CD36 CEL LIPA SLC27A1 LIPC LIPE PLB1 PNLIPRP2 APOE CPT1B CES1 MTTP MOGAT2 CETP CPT2 MOGAT3 APOA4 DGAT1
DGAT2 PNLIPRP1 PNPLA4 PNLIP APOA5 P4HB LIPG MGLL APOB
